GO term: negative regulation of peptide secretion
Species: Rattus norvegicus
Database: Gene Ontology annotations
Description: Any process that stops, prevents, or reduces the frequency, rate, or extent of peptide secretion.
Identifier: GO:0002792
Synonyms: down regulation of peptide secretion; down-regulation of peptide secretion; downregulation of peptide secretion
Parent terms: is a regulation of peptide secretion; is a negative regulation of secretion
Regulates: negatively regulates peptide secretion
Child terms with annotated genes: negative regulation of peptide hormone secretion (77)
Aspect: biological process
Evidence codes: ISO sequence orthology

Genes annotated directly (3):
- Npy2r (neuropeptide Y receptor Y2): involved in, ISO
- Pyy (peptide YY): involved in, ISO
- Cd74 (CD74 molecule): involved in, ISO

Further genes annotated to more specific terms (77):
Abcc8, Acvr1c, Adra2a, Anxa5, Bmp8a, Cartpt, Ccn3, Chga, Crh, Crhbp, Crhr2, Drd2, Eny2, Epha5, Fam3d, Ffar4, Fkbp1b, Foxo1, Gal, Ghrl, Ghsr, Gnao1, Gnaz, Hadh, Hdac1,
Hmgcr, Inhbb, Irs1, Jagn1, Kalrn, Kcnb1, Kcnj11, Kcnq1, Klf7, Lep, Madd, Map4k4, Midn, Mtnr1a, Mtnr1b, Mup4l1, Ndufaf2, Nmu, Nmur1, Nos1, Npff, Npy, Nucb2, Oxct2a, Pde1c,
Pde3b, Pde4c, Pde8b, Pfkl, Pim3, Pparg, Ppp3ca, Prkn, Psmd9, Ptger3, Ptpmt1, Ptpn11, Rest, Rptor, Sirt1, Sirt4, Srebf1, Srrm3, Sstr1, Sstr2, Sstr3, Stxbp5l, Sytl4, Tbc1d1, Ucp2,
Uts2, Vsnl1
